Organism: Homo sapiens
Source: Enrichr library Virus-Host PPI P-HIPSTer 2020
Set type: human proteins that interact, or are predicted to interact, with a virus or viral protein
Resource: http://phipster.org/

Genes (22):
ARHGEF4, ATM, CD8A, DHFR, ELAVL1, EP300, GRB2, ITGA4, LILRB1, PKM, SFN, SRC, STAT1, STAT3, VCAM1, VCP, YWHAB, YWHAE, YWHAG, YWHAH, YWHAQ, YWHAZ

Set: Human gammaherpesvirus 8 ORF2 (gene: ORF2)
